Transcription factor: ZNF454 (zinc finger protein 454)
Species: Homo sapiens
Database: ChEA3, ARCHS4 co-expression library
Content: the 300 genes whose expression follows the factor's most closely across public RNA-seq samples

Co-expressed genes (300):
ICE2P1, ZNF713, PCDHGA8, TCF23, LRRC49, NPFFR1, U2AF2, ATP1A4, OR7D2, ZBTB8B, HCAR1, IZUMO2, ATXN7L3, TUBA1A, ZNF793, ISY1-RAB43, FAM227A, PCDHA9, FAM221A, KIF6, MOGS, CYP46A1, SMIM31, SZRD1, ZNF716,
TSLIG3C, ZBTB3, ADGRD2, UPF1, APH1A, HNRNPL, ZNF677, ZNF891, PBX2, TMEM105, CEP112, NOP9, DAND5, PPP5D1P, HDGF, LRRC59, PKD1L2, ZNF774, SLC30A2, ZNF382, KIR3DX1, BLTP2, ZNF829, FAM120A, ZNF843,
INPPL1, CCNB3P1, TRIM73, TLN1, WDR1, NPAP1, MLLT11, ZNF556, ZNF665, HNRNPUL1, PPP6R1, UBTF, PRPF19, PRR19, RAD23B, FBXW10, ZNF674, NACC1, LINC02210, FAM47E, TMEM266, MORN4, MCF2L2, RPS4XP5, CYP3A43,
GSTA4, CA5A, TVP23C, RAB35, CHMP4B, MYH9, RAB1B, IFNL1, CHD7, POLN, IGHD1-1, IGHD1-14, IGHD1-20, IGHD1-26, IGHD1-7, IGHD1OR15-1A, IGHD1OR15-1B, IGHD2-21, IGHD4-11, IGHD4-17, IGHD4-23, IGHD4-4, IGHD4OR15-4A, IGHD4OR15-4B, IGHD5-12,
IGHD5-18, IGHD5-24, IGHD5-5, IGHD5OR15-5A, IGHD5OR15-5B, IGHD6-13, IGHD6-19, IGHD6-25, IGHD6-6, IGHD7-27, IGHVIII-22-2, TRBD1, TRDD1, TRDD2, TRDD3, NMTRS-TGA3-1, MOGAT3, TRIM60P10Y, ELOCP4, TMEM213, FLII, TAOK2, GANAB, PRRC2A, PPP1R9B,
AKT1, IGHD3OR15-3A, IGHD3OR15-3B, ELOCP13, TSPY21P, OTUD6A, EFCAB6, KRTAP5-14P, AMD1P4, FXYD6, NOS1, ZNF626, NIM1K, YWHAEP2, MINK1, CATIP, FER1L5, SPATA6L, PCBD2, EIF4G1, MTND3P3, TSPY16P, SP1, ARF3, CATSPERG,
CAPNS1, NOS2P3, PCDHGB8P, RNFT2, ZNF99, IGHD2OR15-2A, IGHD2OR15-2B, DRAXIN, PLEKHD1, ZDHHC5, MORN3, XKR4, RHBG, FGD5P1, CERS2, ACIN1, PSPN, C5AR2, GTF2IRD2, PAAF1, ZNF273, SSBP2, ATCAY, ZNF835, SLC52A1,
OR1L6, NFE2L1, KCTD19, CSNK1G2, MTA2, AP4S1, RUFY2, ELOCP9, CDY8P, SEPTIN9, EPPIN, MRPS17P1, TRAF7, LHFPL5, KRIT1, PDCD6IPP2, MAS1, P2RX5-TAX1BP3, KDM5C, TSC22D2, BAG6, CMTR1, MSN, SH3BP5L, GCN1,
PATE4, MTND4P30, MGAT4B, PLIN5, PCDHGA6, SMARCD2, F2RL3, NUGGC, CYP27C1, IFT22, PCDHA4, TRIM28, MTFMT, TLCD2, TTC3, PNLIPP1, GLYR1, BNIP3P37, PCDHB11, FBRS, NICN1, PDZD7, CCDC30, MTND3P20, ACTR2,
RIMS2, CPT1C, CENPB, CLUH, GALR1, UBE2Q2P2, SCRG1, DAZAP1, LRRC36, ZDHHC15, EEF2, SMG5, RPS6P20, ZBTB8A, ZNF70, CFAP221, ZNF738, SUPT6H, ARSG, FOXL2NB, ZNF385C, MAGI2, ZNF785, PRKCSH, NELFB,
NUCB1, TERB1, HAP1, ELOCP33, ZFP14, OLA1P3, PLA2G4C, NMNAT1, SNTG1, GTF2IP7, YBX1, PTGES3L, LRRC74B, HNRNPUL2-BSCL2, MYCBPAP, MAP3K15, HSD11B1L, ZNF667, LAMP1, PCDHB1, WFDC11, LRRC37A5P, ZNF383, P4HB, SLC26A8,
SLC7A14, SLC35G5, ZNF490, PCNX3, LASP1, HSCB, SVOP, HIRA, VENTXP4, LDHAL6CP, STMND1, THAP6, RPL12, MFN2, KHNYN, ZNF554, HNRNPA1L3, HTN1, PDE4C, IPO7, ACBD7, TRIM25, RSPH10B, FUT1, FAM177A1
